Transcription factor: SIM2 (SIM bHLH transcription factor 2)
Species: Homo sapiens
Database: ChEA3 tissue library, breast
Content: genes co-expressed with the factor in samples of this tissue

Co-expressed genes (300):
FGFR3, MMRN2, AC104532.2, CNNM1, TACC3, GATA2, NR2F1, GABRA3, ZSCAN5B, LRRC10B, NAT14, LDB3, SORCS1, NXPH4, CHN2, GPT2, KCNJ12, RP13-672B3.2, CLCN2, SNCG, ARHGAP28, NLRP5, APMAP, PEAK1, FRRS1L,
MDK, AC156455.2, RPL3P2, ABHD12, XPNPEP3, FAM9C, UNC93B5, PLCXD1, ZNF37A, KIF1A, HYKK, HCRTR2, CTD-3006G17.2, BCAS4, GPR157, SOX2, MFSD2A, RP11-586D19.1, DGCR5, GRK7, ORAI2, SMIM31, IGDCC3, ZNF321P, UBE3D,
EMID1, UQCRHL, IBA57, TMEM236, ASIC1, ZNF8, YAF2, ZNF829, IAPP, SAXO5, REDIC1, TSLIG3C, MPST, STARD9, NSRP1, DCLK3, ARID3A, CARINH, ACP6, CTD-2550O8.5, GEMIN6, CROCCP3, MRPS5, CA5A, RNFT2,
ACVR2B, RP11-111M22.2, CIBAR1P2, DMRTC2, ABCB9, AC074019.2, ACOT11, SYT5, C2orf81, CTD-2554C21.2, KCTD19, RP11-310N16.1, PXYLP1, ITGAD, SEC14L4, NME7, MED9, NANOG, ALG11, SHC1P2, CTC-479C5.12, KLKP1, DPYSL5, CYP3A5, NRK,
RFT1, MYCN, BPIFA3, OR51E2, ANKMY1, DIRAS2, ZNF414, SLC26A8, TMEM266, PLAGL2, TUNAR, CCDC150, ZNF793, RP11-169L17.3, SLC35E3, USP8, CLRN1, MTRFR, ONECUT3, IGFL4, RP11-455G16.1, SPRYD4, RPL21P111, RP11-617J18.1, AC084121.17,
LCTL, AC007040.11, RP13-177J6.1, RP13-177J6.2, RGR, RP11-638I8.1, CCDC125, ZNF283, CRYBB2P1, DRAXIN, TRIM51HP, KATNAL2, SHISAL2A, LINC02210, TBC1D3P4, TSBP1, YBX1P8, NMNAT1, SAG, RP11-44F14.1, C19orf25, RP11-375A20.1, AKAP6, AOX2P, MEP1B,
WTIP, CSMD2, CDH7, DRP2, TCF23, FKBP4P1, TMEM192, RP11-434D2.11, OR8B10P, CROCCP5, SEC14L6, METTL2B, MAPKAPK5, CDH8, RP11-34H11.6, KLRD1, AC074367.1, SLFN12L, CD33, SLC39A4, TMEM120B, CHST12, OR5B1P, PRM1, TMC2,
PCCA, MTCYBP27, RP11-15G8.1, IGFBPL1, SLC71A3P, PRPSAP1, CDCA4P3, CSPG4P12, USP17L19, ZNF566, OR2W6P, RPLP0P2, ADCY2, CUL4AP1, HINFP, ECT2L, RILPL1, HAP1, UNC13C, RP11-81A1.3, CEACAM19, NSD2, MIMS3P, MTO1, RP11-544A12.5,
HNRNPKP3, SPRED3, NOS1, IKZF4, RP11-235D19.2, GPR161, OR9A3P, PPP5D1P, MSH5, MCF2L2, OR8B3, EVPLL, CYB5R5, ACBD7, RPL7P33, UBE2DNL, ZNF716, STATH, LRP4, ATP6AP1L, NPFFR1, RP11-208C17.4, ZNF891, SPATA31A5, RP11-498D10.8,
UNC80, RP11-172C16.5, AKT2, RP11-266L9.1, RSPH3, SBF2, CTBP2P5, ZNF713, RP11-849H4.2, CCDC30, TEP1, ZNF519, MTCYBP15, KIAA2012, ELK1P1, WDR70, GADL1, AC073464.4, PRDM7, LRRC57, TERB1, VN1R6P, ZNF562, CCDC144BP, ZNF554,
RP11-700E23.3, RP11-323I15.3, GRM8, RP4-533D7.3, NXPE3, AK3P4, RP11-652G5.1, TSPAN16, GAPDHP57, RPL7P15, CTD-2151A2.2, TSEN15P1, RP11-366M4.12, GSG1, ZNF250, ZNF430, OR4U1P, FAM43B, SLC7A14, RASEF, AIFM1P1, PCNPP2, RBPJP7, KIR3DX1, IZUMO3,
RP11-552J9.6, OFD1P6Y, CCR4, ZNF285CP, RP11-168P6.2, RP11-134G8.2, SHISA9, RPL19P1, ZNF486, RP11-140I16.2, RBPJP2, RP11-307A17.2, SNRPCP6, MTND6P7, RP11-270B14.1, CRTC1, MTND4P19, RPL7P14, FGF13, HNRNPA1P54, PSPN, CNKSR3, RP11-548K12.9, SPHAR, SPACA6
